M1 macrophage, Blood vessel
Homo sapiens, CellMarker 2.0

Cell Ontology: CL:0000863
Papers: Single-cell RNA sequencing reveals the cellular heterogeneity of aneurysmal infrarenal abdominal aorta. Cardiovascular research 2020 (PMID 32678909)
Tissue: Blood vessel
Condition: normal

Marker genes (5):
- ARG1 (arginase 1): experiment (PMID 32678909)
- IL1B (interleukin 1 beta): experiment (PMID 32678909)
- CCL2 (C-C motif chemokine ligand 2): experiment (PMID 32678909)
- CXCL10 (C-X-C motif chemokine ligand 10): experiment (PMID 32678909)
- CCL3 (C-C motif chemokine ligand 3): experiment (PMID 32678909)
